Organism: Homo sapiens
Source: Enrichr library DisGeNET
Set type: genes associated with a disease
Resource: https://www.disgenet.org

Genes (99):
ADAM17, ADAM19, AGER, ATF7IP, BEST1, BLK, CALD1, CAMP, CCL19, CCL2, CCL21, CCR7, CD28, CD40, CD40LG, CDR3, CKLF, CNTN2, CXCL10, CXCL12, CXCR4, CYP27B1, DAG1, DEFB103A, DEFB103B,
DMD, DYSF, EXOSC10, EXOSC9, FAM167A, FSCN1, FUS, GLIS3, GNLY, HARS1, HGF, HLA-A, HLA-C, HLA-DRB1, HMGB1, HPGDS, ICAM1, ICOSLG, IFNA1, IFNB1, IL15, IL1A, IL1B, IL1RAPL2, IL2,
IL2RA, IL4, IL6, IRF5, ISG20, ISYNA1, LILRB1, LOC102723996, MB, MIP, MIR21, MMP1, MMP2, MMP7, MMP9, NOS2, NR3C1, OPTN, PLAAT4, PMS1, PRF1, PTPRC, RBM45, RIGI, ROBO3,
SDC1, SMN1, SMN2, SNRPN, SNURF, SOD1, STMN1, TARDBP, TGFB1, TGM2, THBS1, TIA1, TIMP1, TLR3, TLR4, TLR7, TNF, TNFAIP3, TP53, TRBV20OR9-2, TYK2, UCN2, UTRN, VEGFA

Set: Polymyositis
